Transcription factor: MYC (MYC proto-oncogene, bHLH transcription factor)
Species: Homo sapiens
Database: ChEA3 tissue library, brain
Content: genes co-expressed with the factor in samples of this tissue

Co-expressed genes (300):
CTC-479C5.11, AC004159.1, RP11-282M16.1, AC006499.4, MTND4P6, UQCRHP3, TUBB7P, RP11-811J10.1, RP11-286B5.1, RPL41P1, TAGLN2, AC079987.2, UBA52P5, RP11-102D18.1, S100A11, MYOF, RP11-267M23.7, HSPE1P12, PLP2, RP13-926M18.1, SHC1, CAVIN1, MSN, GJD3, NIBAN2,
ITGB1, PIEZO1, MTATP6P17, GRN, MYO1C, TRMT112P1, TM4SF1, ITPR3, PLAU, SLC4A2, MYH9, RNF126P1, TLN1, OSMR, RP11-644F5.17, TGFBR2, WDR1, RP11-176H8.3, IRAK1, ZYX, LOXL2, ATP5F1AP4, SBNO2, TXNDC5, RP11-390K5.1,
RP11-393N21.1, TSPO, CDKN2A, ITGA3, NT5DC2, PFN1, TGFB1, AC139085.2, PLOD2, S100A16, P4HB, CAV1, RHOC, VCL, PPIB, TRAM2, FLNA, RTL3, TNFRSF12A, FLNC, GAPDHP41, LAMC1, ACLY, ITGA5, SERPINE1,
PXN, KIRREL1, LRRC59, EHD2, RP1-182O16.2, CALU, ANXA1, IQGAP1, SEC61A1, RPS2P5, AC013410.1, ACTN4, CAPN2, ACTN1, CD109, CAP1, THBS1, PLEKHG4, ETS1, EHBP1L1, CHTF8P1, AC017079.3, XXBAC-BPG246D15.9, KRT80, ADAM9,
EMP3, EFEMP2, LGALS1, SNRPGP6, TOR4A, ACTB, FXYD5, S100A10, LOX, GANAB, FLNB, SQOR, HLA-H, AC007279.2, ANPEP, EMP1, PERM1, LIMA1, TXNRD1, KRT7, ANXA5, EIF3B, LIF, PSMD2, CALR,
TPM4, GNG12, CRIM1, ELK3, RAVER1, CAV2, KRTAP2-3, ICAM1, CD151, CCN2, CLIC4, TUBB4B, NNMT, CFL1P2, AC087163.2, CCN1, FOXM1, RCC2P7, CNN2, CORO1C, TIMP1, MYL12A, TGM2, RHOD, TCIRG1,
CDCP1, PKM, FN1, TGFB1I1, FSTL1, LAPTM4A, ARPC1B, PLAUR, PLOD1, ERRFI1, MARVELD1, HEG1, KCNN4, ERAP2, COL6A2, LASP1, S100A6, KRT8P18, AREG, LTBP2, QSOX1, COPZ2, ECE1, G6PD, NFKB2,
LAMB1, PVR, PTGER2, SEC24D, NT5E, CMTM6, TNFRSF10D, DCBLD2, FKBP9, FXYD6P1, F2RL1, FOSL1, SELENON, LAMA4, FBN1, GCN1, WWTR1, RP1-146I3.1, CDC42EP3, RRBP1, MMP14, RPL7P34, EIF4G1, ADAM15, TRIM28,
DUSP5, PLOD3, NUP188, RRAS, CLIC1, RHOA, SYDE1, MYL6, COL4A2, MVP, STEAP3, ADGRG6, CTAGE8, MFGE8, PHF19, CAPG, HIF1A, SERPINH1, SLC20A1, ARSJ, SLC16A3, LAMB3, SCARF2, HEXB, GALNT10,
FBLIM1, PXDN, ADM, MST1R, FLII, MGAT2, VASP, TIMP2, GPRC5A, KLF6, SLC16A13, MYL9, TMEM43, SPOCD1, TUBA1C, MLPH, FURIN, AFAP1, TRIM25, SH3BP4, SECTM1, UAP1, STXBP2, HDGF, MYEOV,
MCL1, PRAMEF20, ASPH, GNS, UBAP2L, PDIA3, NID1, CHPF2, FRMD6, TRAM1, TUBB6, TUBB, RPS7P6, FOXL1, IGLV4-60, ANXA2, RARG, CCT3, ITGB3, SFN, FAM120A, COL4A1, AHR, FKBP10, TNFRSF1A,
FKBP1A, ACTR3, LAD1, APOBEC3B, EIF4G2, PKP3, RPL8, CSF1, TPM2, C19orf33, TGFBI, MT2A, LOXL1, PPAN-P2RY11, ABCD1, FAM20C, HOXC11, SLC38A2, BNIP3P31, DAB2, LRP5, PLAT, NIBAN1, CTSZ, SLC43A3
